# TCR-alpha-beta-positive T-cell deficiency ORPHA:397959

Organism: Homo sapiens
Source: Enrichr library Orphanet Augmented 2021
Set type: genes associated with a disease
Resource: http://www.orphadata.org/

Genes (101):
ALOX5AP, ARHGAP30, ARHGAP9, BIN2, BTLA, CCR7, CD2, CD247, CD27, CD28, CD3D, CD3E, CD3G, CD40LG, CD48, CD5, CD52, CD53, CD6, CD69, CD79B, CD8B, CD96, CEACAM21, CST7,
CXCR3, CYTIP, DOK2, EVI2B, FCMR, GIMAP1, GIMAP4, GIMAP5, GIMAP6, GIMAP7, GMFG, GNLY, GPR171, GPR174, GPR65, GRAP2, GZMA, GZMB, GZMH, GZMK, HCLS1, ICOS, IL16, IL2RB, IL2RG,
ITGAL, JAML, KLRB1, LCK, LCP2, LSP1, LTB, NCR3, NKG7, NLRC3, P2RY10, PRF1, PTPRC, PTPRCAP, PYHIN1, RASAL3, S1PR4, SASH3, SELL, SELPLG, SEPTIN1, SH2D1A, SIRPG, SIT1, SLAMF1,
SLAMF6, SNX20, SP140, TAGAP, TBX21, THEMIS, TIGIT, TRAC, TRAF3IP3, TRAT1, TRAV14DV4, TRAV17, TRAV19, TRAV21, TRAV29DV5, TRAV4, TRBC1, TRBC2, TRBV19, TRBV2, TRBV9, TRDC, TRGV10, UBASH3A, ZAP70,
ZNF831
